microRNA set: HLA-A specific activating MHC class I receptor activity (GO:0030108)
Species: Homo sapiens
Database: miEAA, GO Annotations indirect mature

microRNAs (1):
- hsa-miR-124-3p
